Compound: SC-44463
Species: Homo sapiens
Database: DSigDB
Evidence: Therapeutic Target Database

Inhibitor (8):
MMP8, MMP1, MMP7, ADAMTS4, MMP2, ADAMTS5, MMP9, MMP3
